Organism: Mus musculus
Source: Gene Ontology annotations
Aspect: cellular component
Evidence codes: IBA biological aspect of ancestor; IEA electronic annotation; ISO sequence orthology; ISS sequence or structural similarity

Genes annotated directly (4):
- Pold2: part of, IEA; ISO
- Pold3: part of, ISO
- Rev3l: part of, IEA; ISS; IBA; ISO
- Mad2l2 (MAD2 mitotic arrest deficient-like 2): part of, ISS; IBA; IEA; ISO

GO term: zeta DNA polymerase complex
A heterodimeric DNA polymerase complex that catalyzes error-prone DNA synthesis in contexts such as translesion synthesis and double-stranded break repair. First characterized in Saccharomyces, in which the subunits are Rev3p and Rev7p; a third protein, Rev1p, is often associated with the polymerase dimer.
Identifier: GO:0016035
Parent terms: is a DNA polymerase complex
